Organism: Sus scrofa
Source: Gene Ontology annotations
Aspect: biological process
Evidence codes: IEA electronic annotation

Genes annotated directly (2):
- NEUROG1 (neurogenin 1): involved in, IEA
- TIFAB (TIFA inhibitor): involved in, IEA

GO term: mastication
The process of biting and mashing food with the teeth prior to swallowing.
Identifier: GO:0071626
Synonyms: chewing
Parent terms: is a digestive system process
